isolated growth hormone deficiency type IA
Homo sapiens, Alliance of Genome Resources disease annotations

An isolated growth hormone deficiency characterized by autosomal recessive inheritance of severe dwarfism with onset by 6 months of age and variable development of antibodies to growth hormone following exogenous supplementation that has material basis in null mutations in the GH1 gene on chromosome 17q23.3.

Identifier: DOID:0060873
Synonyms: ATELEIOTIC DWARFISM; IGHD1A; IGHD IA; ILLIG-type growth hormone deficiency; isolated growth hormone deficiency, autosomal recessive; Isolated growth hormone deficiency, type 1b
Parent terms: is a isolated growth hormone deficiency
Evidence codes: IAGP association of genotype and phenotype; IEA electronic annotation

Associated genes (3):
- GHRH (growth hormone releasing hormone): implicated via orthology, IEA based on Ghrh (Mmu)
- GH1 (growth hormone 1): implicated, IAGP PMID:14594175; IAGP
- DNA2 (DNA replication helicase/nuclease 2): implicated, IAGP PMID:24389050
